pyrophosphatase activity
Xenopus laevis, Gene Ontology annotations

Catalysis of the hydrolysis of a pyrophosphate bond (diphosphate bond) between two phosphate groups.

Identifier: GO:0016462
Parent terms: is a hydrolase activity, acting on acid anhydrides, in phosphorus-containing anhydrides
Child terms with annotated genes: diacylglycerol diphosphate phosphatase activity (2); acylphosphatase activity (1); apyrase activity (2); inorganic diphosphate phosphatase activity (5); dinucleotide phosphatase activity (2); diphosphoinositol-polyphosphate diphosphatase activity (2); bis(5'-nucleosyl)-tetraphosphatase activity (1); coenzyme A diphosphatase activity (6); nucleoside diphosphate phosphatase activity (7); ribonucleoside triphosphate phosphatase activity (634); DNA 5'-adenosine monophosphate hydrolase activity (1); mRNA 5'-diphosphatase activity (1); nucleoside triphosphate diphosphatase activity (10); ADP-ribose diphosphatase activity (5); bis(5'-adenosyl)-triphosphatase activity (3); CDP-glycerol diphosphatase activity (2); thiamine triphosphate phosphatase activity (2); isoprenoid diphosphate phosphatase activity (1); DNA-3'-diphospho-5'-guanosine diphosphatase activity (1); mRNA 5'-triphosphate monophosphatase activity (1); 5'-(N(7)-methyl 5'-triphosphoguanosine)-[mRNA] diphosphatase activity (1); 5'-(N(7)-methylguanosine 5'-triphospho)-[mRNA] hydrolase activity (8)
Aspect: molecular function
Further genes annotated only to more specific terms: 686
Evidence codes: IEA electronic annotation

Genes annotated directly: enables, IEA (4):
- nudt4.L (nudix hydrolase 4 L homeolog)
- nudt4.S (nudix hydrolase 4 S homeolog)
- thtpa.L (thiamine triphosphatase L homeolog)
- thtpa.S (thiamine triphosphatase S homeolog)
